RNA polymerase II CTD heptapeptide repeat kinase activity
Bos taurus, Gene Ontology annotations

Catalysis of the reaction: ATP + RNA polymerase II large subunit CTD heptapeptide repeat (consensus YSPTSPS) = ADP + H+ + phosphorylated RNA polymerase II.

Identifier: GO:0008353
Synonyms: RNA polymerase II carboxy-terminal domain kinase activity
Parent terms: is a protein serine/threonine kinase activity; is a RNA polymerase II CTD heptapeptide repeat modifying activity
Aspect: molecular function
Evidence codes: IBA biological aspect of ancestor; IEA electronic annotation; ISS sequence or structural similarity

Genes annotated directly (4):
- CDK1 (cyclin dependent kinase 1): enables, IEA; ISS
- CDK12 (cyclin dependent kinase 12): enables, IEA; ISS; IBA
- CDK13 (cyclin dependent kinase 13): enables, IEA; ISS; IBA
- CDK9 (cyclin dependent kinase 9): enables, IEA; ISS; IBA

Genes annotated directly: enables, IEA (4):
- DYRK1A (dual specificity tyrosine phosphorylation regulated kinase 1A)
- CDK7 (cyclin dependent kinase 7)
- CDK8 (cyclin dependent kinase 8)
- CDK11 (cyclin dependent kinase 11)
